RNA polymerase II distal enhancer sequence-specific DNA binding
Homo sapiens, miEAA, miRPathDB GO Molecular function mature

microRNAs (11):
- hsa-miR-543
- hsa-miR-145-5p
- hsa-miR-27a-3p
- hsa-miR-27b-3p
- hsa-miR-9-5p
- hsa-miR-139-5p
- hsa-miR-518c-3p
- hsa-miR-125a-5p
- hsa-miR-223-3p
- hsa-miR-203a-3p
- hsa-let-7f-2-3p
